abnormal gall bladder
Xenopus tropicalis, Xenbase phenotype annotations

Abnormality of gall bladder.

Identifier: XPO:0101386
Synonyms: abnormality of gall bladder

Genes whose perturbation gives this phenotype (1):
- kcnh6 (potassium channel, voltage gated eag related subfamily H, member 6): CRISPR PMID:36335122
